# Wnt-Frizzled-LRP5/6 complex

Organism: Mus musculus
Source: Gene Ontology annotations
Aspect: cellular component
Evidence codes: IC inferred by curator; IDA direct assay; IEA electronic annotation; IPI physical interaction; ISO sequence orthology

A protein complex containing a secreted Wnt protein associated with its receptor, Frizzled (Fz), and co-receptor low density lipoprotein receptor-related protein 5 (LRP5) or LRP6.

Genes annotated directly (4):
- Wnt9b (WNT family member 9B): part of, IC PMID:20093360
- Fzd8 (frizzled class receptor 8): part of, IPI with UniProtKB:O75581 PMID:11029007; IPI with UniProtKB:O75581 PMID:11448771; IDA PMID:20093360
- Wnt3a (WNT family member 3A): part of, IEA; ISO
- Lrp6 (low density lipoprotein receptor-related protein 6): part of, ISO

Identifier: GO:1990851
Synonyms: Wnt-FZD-LRP5/6 trimeric complex; Wnt.Fz.LRP ternary complex
Parent terms: is a plasma membrane protein complex
